Organism: Homo sapiens
Source: KEA3, PIPs library
Content: binding partners predicted by PIPs

Interacting proteins (25):
ARPC3 ARPC5 CBL CDC23 CDC25A CFLAR CTTN H3-3A H3C1 HSPA8 INSR KAT5 MDN1 NUP98 POLR2A PRKCG PRKCI PRKCZ RAF1 RARS1 SEC31A STAT1 STAT5A SYK TUBA4A

Kinase: MARK2 (microtubule affinity regulating kinase 2)
